Organism: Drosophila melanogaster
Source: Gene Ontology annotations
Aspect: biological process
Evidence codes: IBA biological aspect of ancestor; IEA electronic annotation; IMP mutant phenotype

Genes annotated directly (16):
- Zasp67 (Z band alternatively spliced PDZ-motif protein 67): involved in, IMP PMID:23505387
- wupA (wings up A): involved in, IMP PMID:15075240
- Zasp52 (Z band alternatively spliced PDZ-motif protein 52): involved in, IMP PMID:23505387; IMP PMID:27783625
- tmod (tropomodulin): involved in, IBA
- Prm (Paramyosin): involved in, IMP PMID:16020538; IEA
- fliI (flightless I): involved in, IMP PMID:16297904; IBA
- Mhc (Myosin heavy chain): involved in, IMP PMID:12927543; IMP PMID:15075240; IMP PMID:18462751; IMP PMID:22496423
- Act88F (Actin 88F): involved in, IMP PMID:15119962
- CG3894 (uncharacterized protein): involved in, IBA
- zip (zipper): involved in, IMP PMID:11784030
- Mlc2 (Myosin light chain 2): involved in, IMP PMID:21463587
- if (inflated): involved in, IMP PMID:11784030
- kon (kon-tiki): involved in, IMP PMID:24794494
- tn (thin): involved in, IMP PMID:23729735
- Zasp66 (Z band alternatively spliced PDZ-motif protein 66): involved in, IMP PMID:23505387
- up (upheld): involved in, IMP PMID:121656; IMP PMID:15469415; IMP PMID:2124273

Shown not to apply (1):
- Rho1 (Rho1): involved in, IMP PMID:11784030

Further genes annotated to more specific terms (32):
- Lasp (lasp)
- Mical (Molecule interacting with CasL)
- zormin (zormin)
- Dg (Dystroglycan)
- Actn (alpha actinin)
- Obsc (Obscurin)
- rhea (rhea)
- dia (diaphanous)
- spdi (split discs)
- Scgdelta (Sarcoglycan delta)
- mys (myospheroid)
- mask (multiple ankyrin repeats single KH domain)
- Bsg (Basigin)
- fln (flightin)
- tw (twisted)
- cher (cheerio)
- flr (flare)
- bt (bent)
- how (held out wings)
- Mlp84B (Muscle LIM protein at 84B)
- bru1 (bruno 1)
- rols (rolling pebbles)
- C3G (C3G guanyl-nucleotide exchange factor)
- robo3 (roundabout 3)
- CanB2 (Calcineurin B2)
- sls (sallimus)
- hts (hu li tai shao)
- l(2)efl (lethal (2) essential for life)
- MnM (myomesin and myosin binding protein)
- rt (rotated abdomen)
- DAAM (Dishevelled Associated Activator of Morphogenesis)
- ball (ballchen)

GO term: myofibril assembly
Formation of myofibrils, the repeating units of striated muscle.
Identifier: GO:0030239
Parent terms: is a cellular component assembly involved in morphogenesis; is a actomyosin structure organization; is a supramolecular fiber organization; is a membraneless organelle assembly; part of striated muscle cell development
Child terms with annotated genes: sarcomere organization (37); striated muscle myosin thick filament assembly (1); muscle thin filament assembly (6)
